Organism: Homo sapiens
Source: DisGeNET, all sources
Class: Disease or Syndrome; Anatomical Abnormality

Score 0.1 to 0.3 (1):
PTPN11

Score below 0.1, mostly text-mined (15):
- JAG1 (jagged canonical Notch ligand 1)
- GATA4 (GATA binding protein 4)
- SOS1 (SOS Ras/Rac guanine nucleotide exchange factor 1)
- NF1 (neurofibromin 1)
- ARSD (arylsulfatase D)
- BRAF (B-Raf proto-oncogene, serine/threonine kinase)
- CAD (carbamoyl-phosphate synthetase 2, aspartate transcarbamylase, and dihydroorotase)
- EPHA2 (EPH receptor A2)
- ELN (elastin)
- GALNT1 (polypeptide N-acetylgalactosaminyltransferase 1)
- IGFBP7 (insulin like growth factor binding protein 7)
- ROR2 (ROR family WNT receptor 2)
- PDK1 (pyruvate dehydrogenase kinase 1)
- STAT3 (signal transducer and activator of transcription 3)
- VWF (von Willebrand factor)

Disease: Pulmonary Valve Stenosis
UMLS: C0034089
